GO term: snRNA transcription by RNA polymerase III
Species: Bos taurus
Database: Gene Ontology annotations
Description: The synthesis of small nuclear RNA (snRNA) from a DNA template by RNA Polymerase III (Pol III), originating at a Pol III promoter.
Identifier: GO:0042796
Synonyms: snRNA transcription from Pol III promoter; snRNA transcription from RNA polymerase III promoter
Parent terms: is a transcription by RNA polymerase III; is a snRNA transcription
Aspect: biological process
Evidence codes: IBA biological aspect of ancestor; IEA electronic annotation; ISS sequence or structural similarity

Genes annotated directly (3):
- SNAPC3 (small nuclear RNA activating complex polypeptide 3): involved in, IBA
- SNAPC4 (small nuclear RNA activating complex polypeptide 4): involved in, IBA; IEA
- ICE2 (interactor of little elongation complex ELL subunit 2): involved in, ISS; IBA

Genes annotated directly: involved in, IEA (4):
SNAPC5, ZC3H8, ICE1, ELL
